Organism: Saccharomyces cerevisiae S288C
Source: Gene Ontology annotations
Aspect: biological process
Evidence codes: IGI genetic interaction; IMP mutant phenotype

Genes annotated directly (3):
- CLB2 (B-type cyclin CLB2): involved in, IMP PMID:23468650
- ESP1 (separase): involved in, IGI with MCD1 PMID:18430955; IMP PMID:18430955
- KIP3 (tubulin-dependent ATPase KIP3): involved in, IMP PMID:24616221

GO term: regulation of mitotic spindle elongation
Any process that modulates the frequency, rate or extent of the cell cycle process in which the distance is lengthened between poles of the mitotic spindle.
Identifier: GO:0032888
Parent terms: is a regulation of spindle elongation; part of regulation of mitotic sister chromatid segregation
Regulates: regulates mitotic spindle elongation
